glomerulonephritis pathway
Homo sapiens, Rat Genome Database Pathway Ontology annotations

Glomerulonephritis is accompanied by inflammation of the capillary loops in the glomeruli of the kidney. It occurs in acute, subacute, and chronic forms and may be secondary to hemolytic streptococcal infection. Evidence also supports possible immune or autoimmune mechanisms.

Identifier: PW:0000302
Parent terms: is a kidney disease pathway
Evidence codes: IEP expression pattern; ISO sequence orthology

Genes annotated directly (2):
- ITGB1 (integrin subunit beta 1): IEP PMID:9355070
- ITGA8 (integrin subunit alpha 8): ISO PMID:10504498
